Organism: Homo sapiens
Source: ChEA3 tissue library, adipose
Content: genes co-expressed with the factor in samples of this tissue

Co-expressed genes (300):
FZR1, SCRIB, NDOR1, TCF3, INTS1, TRIM28, PLCB3, ATP13A1, CTB-50L17.10, KLHL17, ZNF598, LMF2, INPPL1, PHRF1, OSBPL5, CABIN1, MYBBP1A, RABEP2, GAK, TRIM11, EPN1, RBM10, AP3D1, CACTIN, ZNF282,
CSNK1G2, PPP6R1, CAPN15, POLD1, ARFGAP1, DBN1, RAVER1, MLLT1, GMEB2, CAD, HGS, SCAF1, ABL1, MIB2, MEN1, CPSF1, KRABD3, TELO2, LRWD1, ATAD3B, PRSS53, TSC2, CHERP, SGTA, CORO1B,
DHX34, ZDHHC8, RABL6, GATAD2A, CHTF18, KHSRP, E4F1, UPF1, RRBP1, CEP131, AXIN1, RHOT2, CAPN10, CLCN7, EIF4G1, MED25, IFT140, RAB11FIP3, SYDE1, PIP5K1C, NELFB, PTBP1, RFX1, DOT1L, CTDP1,
ATP13A2, PELP1, SLC75A1, GPSM1, PCNX3, C1orf159, VARS1, RNH1, ZFPM1, ZBTB17, ARHGEF18, IDUA, SCYL1, DAPK3, CLIP2, DNM2, GNA11, PFKL, DDX54, SH3GL1, FKRP, DHX37, ANKS3, NOC4L, INTS11,
VAV2, DVL1, PRKCSH, SSBP4, BTBD2, PPP1R37, ZNF707, U2AF2, ZNF213, FLYWCH1, SMPD4, ARHGDIA, HOMER3, CIC, FLII, SF3A2, RTEL1-TNFRSF6B, CAPN1, DGCR2, LRP10, DMWD, CARM1, TRMT2A, FBRS, HDAC10,
MICALL2, PLEC, MTA1, SCAMP4, FAAP100, LRSAM1, KATNB1, LEMD2, MAP3K10, PAK4, NCOR2, ZNF628, LRFN4, RANBP3, NPHP4, TGFB1I1, BCAR1, MOGS, TBL3, ZC3H3, POLRMT, ADAT3, TNRC18, ARHGAP39, CTBP1,
GALK1, PLXNA3, NELFA, LRRC45, TAB1, ZNF579, SMARCA4, LLGL1, INPP5E, UBA1, MAPK8IP3, DCAF15, TSC22D4, HAGHL, RAI1, PPP5C, RTKN, ZNF865, MED24, REEP4, PLOD3, GTF3C1, TCF25, CDC42EP1, EVI5L,
APBA3, NECTIN2, PTPN23, RP11-958N24.1, PIEZO1, ERF, PIGQ, GNB2, RHBDF1, UBE2J2, DCTN1, EME2, TEKTIP1, FBF1, PLXNA1, CCDC102A, RANGAP1, HSPBP1, NACC1, AP2A1, VASN, STK11IP, MAP1S, THOP1, HIC1,
STRN4, MGRN1, ZDHHC1, MUS81, MARK4, CACNB3, ERCC2, GCN1, KDM4B, SCNN1D, TRABD, PKD1, SIRT6, FSCN1, WIZ, SBF1, ARSA, ZNF668, TYK2, SGSM3, DNAAF5, PLXNB2, ZBTB47, AP5Z1, MVP,
RNF126, FBXL8, DAZAP1, PPAN, SHKBP1, ABHD16B, SLC39A13, RIN1, SGSH, PTOV1, BAHCC1, SAMD4B, RBM42, MGAT4B, IRF2BP1, POFUT2, PIDD1, GTF2F1, LZTR1, CEP170B, STX1A, UBALD1, ARFRP1, CEP164, ALDH16A1,
ATG4B, RP11-5A19.5, NOL6, DAGLB, MXRA8, AJM1, TRMT61A, CHMP1A, COLGALT1, CD276, SEPTIN9, RUSC1, LSM14B, HMG20B, TAF6, RFNG, LZTS2, CAVIN3, PANK4, TOP3B, NAB2, ACD, BICRA, CCDC61, PKD1P1,
SDF4, ESS2, LRCH4, PPP1R26, YIPF2, LTBP3, PNKP, IRAK1, MAP2K2, PPP2R3B, ABHD17A, CANT1, IER5L, HCFC1, TRMT1, CNOT3, PPP4C, SEC16A, ZNF446, ELFN1, TMEM259, SLC38A10, ZNF512B, MPG, NIBAN2

Transcription factor: SNAPC4 (small nuclear RNA activating complex polypeptide 4)
